microRNA set: GYLTL1B
Species: Homo sapiens
Database: miEAA, NPInter mature

microRNAs (4):
hsa-miR-103a-2-5p, hsa-miR-29b-2-5p, hsa-miR-877-3p, hsa-miR-29a-5p
